Organism: Homo sapiens
Source: Gene Ontology annotations
Aspect: biological process
Evidence codes: IEA electronic annotation; IMP mutant phenotype

Genes annotated directly (2):
- TEFM: involved in, IMP PMID:21278163
- PRKAA1 (protein kinase AMP-activated catalytic subunit alpha 1): involved in, IEA

GO term: positive regulation of mitochondrial transcription
Any process that activates or increases the frequency, rate or extent of transcription occurring in the mitochondrion.
Identifier: GO:1903109
Synonyms: positive regulation of transcription from mitochondrial promoter; up regulation of mitochondrial transcription; up regulation of transcription from mitochondrial promoter; up-regulation of mitochondrial transcription; up-regulation of transcription from mitochondrial promoter; upregulation of mitochondrial transcription
Parent terms: is a positive regulation of DNA-templated transcription; is a regulation of mitochondrial transcription
Regulates: positively regulates mitochondrial transcription
